DHX32 (Homo sapiens): relations recorded in curated interaction databases

DHX32 interacts with AFG2B (BioGRID) [PMID 33961781]; ATG16L1 (BioGRID) [PMID 37689310]; BCL2L14 (IntAct/BioGRID) [PMID 30833792]; CCNF (BioGRID) [PMID 36114006]; CDK20 (BioGRID) [PMID 33961781]; CIAO2A (BioGRID) [PMID 33961781]; CLEC16A (BioGRID) [PMID 36538041]; CUL3 (BioGRID) [PMID 35563538]; DKKL1 (BioGRID) [PMID 33961781]; EEF1AKMT3 (BioGRID) [PMID 33961781]; FAM153A (BioGRID) [PMID 33961781]; FAM161A (IntAct/BioGRID) [PMID 25416956, 27107012, 31515488, 32296183]; FBXL17 (BioGRID) [PMID 33961781]; FOXD4L6 (BioGRID) [PMID 33961781]; LIPH (IntAct/BioGRID) [PMID 26186194, 28514442, 33961781]; LRRC27 (BioGRID) [PMID 33961781]; MCM2 (BioGRID) [PMID 25963833]; MRPL16 (IntAct/BioGRID) [PMID 28514442, 33961781]; NOBOX (BioGRID) [PMID 33961781]; NPAS1 (BioGRID) [PMID 33961781]; NT5C3A (IntAct/BioGRID) [PMID 30833792]; NUDCD1 (IntAct/BioGRID) [PMID 28514442, 29021621, 33961781]; POLRMT (IntAct/BioGRID) [PMID 28514442, 33961781]; PSG11 (BioGRID) [PMID 33961781]; RECQL4 (BioGRID) [PMID 29229926].
DHX32 interacts with SSX7 (BioGRID) [PMID 33961781]; TMEM53 (BioGRID) [PMID 33961781]; TNIP2 (BioGRID) [PMID 27609421]; TRIM67 (BioGRID) [PMID 36215168]; TRMT2A (BioGRID) [PMID 33961781]; VIRMA (BioGRID) [PMID 29507755]; VMP1 (IntAct/BioGRID) [PMID 30833792]; ZBBX (IntAct/BioGRID) [PMID 28514442, 33961781]; ZNF136 (BioGRID) [PMID 33961781]; ZNF785 (IntAct/BioGRID) [PMID 28514442, 33961781].